# oxoglutarate dehydrogenase (succinyl-transferring) activity

Organism: Candida tropicalis MYA-3404
Source: Gene Ontology annotations
Aspect: molecular function
Evidence codes: IEA electronic annotation

Catalysis of the reaction: N(6)-[(R)-lipoyl]-L-lysyl-[dihydrolipoyllysine-residue succinyltransferase] + 2-oxoglutarate + H+ = N(6)-[(R)-S(8)-succinyldihydrolipoyl]-L-lysyl-[dihydrolipoyllysine-residue succinyltransferase] + CO2.

Genes annotated directly (1):
- KGD1 (alpha-ketoglutarate dehydrogenase): enables, IEA

Identifier: GO:0004591
Synonyms: oxoglutarate dehydrogenase (lipoamide) activity
Parent terms: is a oxidoreductase activity, acting on the aldehyde or oxo group of donors, disulfide as acceptor
